Gene list: GOBP_CELL_DIFFERENTIATION_IN_HINDBRAIN
Species: Homo sapiens
Database: MSigDB 2026.2.Hs, GO biological process
Description: cell differentiation in hindbrain
Exact source: GO:0021533

Members (14):
CEND1, PHOX2B, AGTPBP1, FOXP2, KNDC1, GRID2, LHX1, CBLN1, NRXN1, NOG, PROX1, ATP7A, OPHN1, FAIM2
